# gga-miR-6573-3p

Organism: Gallus gallus
Source: miRDB v6.0
Method: targets predicted by MirTarget, scored from 50 to 100; a score above 80 is most likely real

Predicted targets, score 80 to 90 (61):
- ACADS (acyl-CoA dehydrogenase, C-2 to C-3 short chain)
- ADORA2B (adenosine A2b receptor)
- AGA (aspartylglucosaminidase)
- BRD1 (bromodomain containing 1)
- C2H9ORF30 (chromosome 2 open reading frame, human C9orf30)
- C3orf70 (chromosome 3 open reading frame 70)
- CLASP1 (cytoplasmic linker associated protein 1)
- CMC4 (C-X9-C motif containing 4)
- DAAM1 (dishevelled associated activator of morphogenesis 1)
- DPY19L3 (dpy-19 like 3 (C. elegans))
- EGLN1 (egl-9 family hypoxia inducible factor 1)
- EPB41L4A (erythrocyte membrane protein band 4.1 like 4A)
- ERI2 (ERI1 exoribonuclease family member 2)
- GALNT7 (polypeptide N-acetylgalactosaminyltransferase 7)
- GNA13 (G protein subunit alpha 13)
- GPAM (glycerol-3-phosphate acyltransferase, mitochondrial)
- GPR12 (G protein-coupled receptor 12)
- H6PD (hexose-6-phosphate dehydrogenase (glucose 1-dehydrogenase))
- HEXB (hexosaminidase subunit beta)
- HS6ST3 (heparan sulfate 6-O-sulfotransferase 3)
- IGSF9B (immunoglobulin superfamily member 9B)
- IL33R (interleukin 33 receptor)
- KDM4A (lysine demethylase 4A)
- KIF26A (kinesin family member 26A)
- LHX9 (LIM homeobox 9)
- MAPK14 (mitogen-activated protein kinase 14)
- METAP1 (methionyl aminopeptidase 1)
- MGEA5 (meningioma expressed antigen 5 (hyaluronidase))
- MIOX (myo-inositol oxygenase)
- MPST (mercaptopyruvate sulfurtransferase)
- NEDD4L (NEDD4 like E3 ubiquitin protein ligase)
- NHLRC2 (NHL repeat containing 2)
- NR6A1 (nuclear receptor subfamily 6 group A member 1)
- PACSIN2 (protein kinase C and casein kinase substrate in neurons 2)
- PELI2 (pellino E3 ubiquitin protein ligase family member 2)
- PGAP1 (post-GPI attachment to proteins 1)
- PRKAA1 (protein kinase AMP-activated catalytic subunit alpha 1)
- RAB39A (RAB39A, member RAS oncogene family)
- RAB43 (RAB43, member RAS oncogene family)
- RECQL5 (RecQ like helicase 5)
- RNF5 (ring finger protein 5)
- SELENOT (selenoprotein T)
- SGK3 (serum/glucocorticoid regulated kinase family, member 3)
- SH2D4A (SH2 domain containing 4A)
- SHISA1 (shisa like 1)
- SLC35D1 (solute carrier family 35 member D1)
- SLC4A4 (solute carrier family 4 member 4)
- SMAP1 (small ArfGAP 1)
- SNAI2 (snail family transcriptional repressor 2)
- TFCP2L1 (transcription factor CP2 like 1)
- TMEM169 (transmembrane protein 169)
- TPBG (trophoblast glycoprotein)
- TRMT9B (tRNA methyltransferase 9B (putative))
- TSR1 (TSR1 ribosome maturation factor)
- TTC9 (tetratricopeptide repeat domain 9)
- TYR (tyrosinase)
- UEVLD (UEV and lactate/malate dehyrogenase domains)
- YPEL5 (yippee like 5)
- YWHAZ (tyrosine 3-monooxygenase/tryptophan 5-monooxygenase activation protein zeta)
- ZBTB24 (zinc finger and BTB domain containing 24)
- ZRANB2 (zinc finger RANBP2-type containing 2)

Predicted targets, score 90 to 100 (31):
LMO3, NPC2, AKAIN1, DGKQ, EPHA6, BROX, KIF3B, TBCC, AHR1A, FGF6, CD99, SPTBN1, CACNA1D, DUOX1, RAB44, ARHGAP21, TMEM170B, GABRR2, TDRP, ACAA2, PLEKHD1, MYO1E, SPATA13, TM9SF2, CYP4V2,
GYG2, FREM2, GNPTAB, KIAA0930, FBXW7, FCHO2

Transcript models since retired from RefSeq, score 80 or more (63):
XM_015284937, XM_015292984, XM_015293002, XM_015295596, XM_015292992, XM_015292993, XM_015293005, XM_421181, XM_004949000, XM_015277279, XM_421228, XM_004948746, XM_015284940, XM_015292999, XM_015292986, XM_015292567, XM_425704, XM_015296394, XM_015275285, XM_015292975, XM_015284938, XM_015292985, XM_015292982, XM_015284942, XM_015295439,
XM_015292988, XM_015286042, XM_004940502, XM_015277390, XM_015292983, XM_015292979, XM_015292977, XM_015284941, XM_015292990, XM_015279759, XM_015284939, XM_015287588, XM_015292989, XM_015292976, XM_015292997, XM_015292994, XM_015293000, XM_015288966, XM_004944286, XM_015292981, XM_015292978, XM_004940506, XM_004940505, XM_015276408, XM_426190,
XM_015289410, XM_015283536, XM_015295496, XM_015277392, XM_015277389, XM_015292991, XM_004940500, XM_004940510, XM_015287964, XM_015289820, XM_015276409, XM_015292980, XM_004940501
